Disease: Asthma-Chronic Obstructive Pulmonary Disease Overlap Syndrome
Species: Rattus norvegicus
Database: Rat Genome Database disease ontology annotations
Description: Syndrome with clinical features of both ASTHMA and COPD. (MESH)
Identifier: DOID:9007595
Synonyms: Asthma-COPD Overlap Syndrome
Parent terms: is a chronic obstructive pulmonary disease
Evidence codes: ISO sequence orthology

Genes annotated directly (2):
- Csmd1 (CUB and Sushi multiple domains 1): ISO PMID:24876173
- Sox5 (SRY-box transcription factor 5): ISO PMID:24876173
